GO term: ubiquitin-specific protease binding
Species: Rattus norvegicus
Database: Gene Ontology annotations
Description: Binding to a ubiquitin-specific protease.
Identifier: GO:1990381
Synonyms: deubiquitinase binding; deubiquitinating enzyme binding
Parent terms: is a protease binding
Aspect: molecular function
Evidence codes: IEA electronic annotation; IPI physical interaction; ISO sequence orthology

Genes annotated directly (3):
- Hdac3 (histone deacetylase 3): enables, IPI with Atxn3 PMID:17079677
- LOC100360522 (ribosomal protein P1-like): enables, IEA
- Rplp1 (ribosomal protein lateral stalk subunit P1): enables, IEA

Genes annotated directly: enables, ISO (9):
- Bag6 (BAG cochaperone 6)
- Cltc (clathrin heavy chain)
- Derl1 (derlin 1)
- Nherf4 (NHERF family PDZ scaffold protein 4)
- Park7 (Parkinsonism associated deglycase)
- Pten (phosphatase and tensin homolog)
- Selenos (selenoprotein S)
- Sumo1 (small ubiquitin-like modifier 1)
- Tifab (TIFA inhibitor)

Genes annotated directly: enables, IEA; ISO (10):
- Syvn1 (synoviolin 1)
- Sart3 (spliceosome associated factor 3, U4/U6 recycling protein)
- Marchf6 (membrane associated ring-CH-type finger 6)
- Amfr (autocrine motility factor receptor)
- Prkn (parkin RBR E3 ubiquitin protein ligase)
- Rad23a (RAD23 nucleotide excision repair protein A)
- Vcp (valosin-containing protein)
- Lcor (ligand dependent nuclear receptor corepressor)
- Spata2 (spermatogenesis associated 2)
- Chmp3 (charged multivesicular body protein 3)
